# TMEM132A

Organism: Homo sapiens
Source: Enrichr library BioPlex 2017
Set type: proteins that physically interact with the named protein or belong to its complex
Resource: http://bioplex.hms.harvard.edu/

Genes (22):
CALR3 CELA3A DEFA1 DEFA5 DNASE2B GAA HS3ST2 KIR3DL2 MGAT4C MPPE1 NAAA PCDH20 PCDHGA5 PCDHGB4 PNLIPRP1 PTCH1 SIGLEC10 SLAMF1 ST8SIA4 TAFAZZIN TMED6 TMEM25
